Organism: Rattus norvegicus
Source: Gene Ontology annotations
Aspect: biological process
Evidence codes: IDA direct assay; IEP expression pattern; ISO sequence orthology

Genes annotated directly (4):
- Hsf1 (heat shock transcription factor 1): involved in, IDA PMID:21241601
- Nsmce3 (NSE3 component of SMC5/6 complex): involved in, ISO
- Mtch2 (mitochondrial carrier 2): acts upstream of or within, ISO
- Irs1 (insulin receptor substrate 1): involved in, IEP PMID:17427956

Further genes annotated to more specific terms (205):
Ppid, Fignl1, Hyal3, Hyal1, Crb1, Aurkb, Smpd1, Xrcc5, H2ac10, Kcne1, Gnat1, Cdkn1a, Taf1, Ddb2, Eif2s1, Hspa5, Rp1, Mc1r, Rad51ap1, Trex1, Pcp2, Rad1, Tp53bp1, Nfatc4, Gpr88,
Prkcd, Ints7, Mapk14, Cyba, H2ac20, H2ax, Aqp1, Usp28, Gnb5, Hist1h2ai, Rhbdd1, Map3k20, Hif1a, Rpl26, Opn4, H2ac23, Mmp9, Rpl13a, Actr5, Itgb6, Zbtb1, Atm, Parp1, Rad51, Slc24a2,
H2ac1, Mettl3, Gnat2, Rbx1, Crip1, Babam2, Rho, Mfap4, Brca2, Net1, Brcc3, Fbxo4, Lcn2, Pcna, Akt2, Opn1sw, Rgs9, Timp1, Grb2, Sde2, Yap1, Mapk11, Ino80, Wrn, Mme,
Dnm2, Noc2l, Polk, Zmpste24, Ptn, Gadd45a, Fbxw7, Mapk13, Nipbl, Grk1, Hyal2, Rpl35, Mfn2, Rgr, hist1h2ail2, Mmp1, Hras, H2ac12, Mmp2, Pde6c, Egr1, Npm1, Lig4, Pold3, Tnf,
Atr, Hist1h2an, Nedd4, Mapk9, Ddias, Tp53inp1, Nlrp1a, Poli, Gnb3, Ddb1, Pbk, Dhx36, Yy1, Dbn1, Tank, Rad9b, Sfrp1, Itgb1, Hus1, Rhno1, LOC100910554, Chek2, Gpr52, Ccnd2, Mmp3,
Nucks1, Bbc3, Kdm4d, Tmem161a, Hist1h2ah, Ppp1r15a, Bax, N4bp1, Gdf1, Snai2, Spidr, Kdm1a, Rad9a, Pik3r1, Blm, Sirt1, Hist1h2al1, H2ac21, Hist1h2ac, Sfrp2, Ptprk, Mir21, Opn3, Rhob, Rpgr,
Clock, Polh, Tp53, Opn1mw, Bak1, Ect2, Nampt, H2ac18, Ei24, Opn5, Cryab, H2ac25, Triap1, Mgmt, Cul4a, Eef1d, Tgfb1, H2aj, H2ac4, Eif2ak4, Prap1, Ercc4, Hist1h2af, Slc24a4, Cdkn2a,
Bcl2l1, Atf4, Mdm2, Rnf168, Stk11, Brca1, Casp9, Elk1, Dsg1, Tent2, Cul4b, Nox4, Myc, Ruvbl2, Swi5, Cops9, Tspyl5, Rnf4, Cnot12, Xrcc6, Cers1, Gtf2h5, Trpm1, Pierce1, Kat5,
Hist2h2aa2, Bard1, Hamp, Xpc, Tmem109

GO term: cellular response to radiation
Any process that results in a change in state or activity of a cell (in terms of movement, secretion, enzyme production, gene expression, etc.) as a result of an electromagnetic radiation stimulus. Electromagnetic radiation is a propagating wave in space with electric and magnetic components. These components oscillate at right angles to each other and to the direction of propagation.
Identifier: GO:0071478
Synonyms: cellular response to electromagnetic radiation stimulus; cellular response to radiation stimulus
Parent terms: is a response to radiation; is a cellular response to abiotic stimulus
Child terms with annotated genes: cellular response to ionizing radiation (105); cellular response to light stimulus (135)
